DNA demethylation of male pronucleus (GO:0044727)
Mus musculus, miEAA, GO Annotations indirect mature

microRNAs (6):
mmu-miR-297b-3p, mmu-miR-466a-3p, mmu-miR-466d-3p, mmu-miR-466e-3p, mmu-miR-466l-3p, mmu-miR-467g
